# Dihydropyrimidinase Deficiency

Organism: Rattus norvegicus
Source: SMPDB, Enrichment Map gene sets
Note: members projected from human orthologs

Genes (20):
Ctps1, Rrm2, Cda, Itpa, Upp2, Rrm2b, Cad, Tyms, Dpyd, Upb1, Uckl1, Nme6, Tymp, Gda, Cant1, Ak3, Dhodh, Cmpk2, Dpys, Dctd

Identifier: SMP0000178
